MCOLN2
Homo sapiens, Harmonizome dataset Pathway Commons Protein-Protein Interactions

mucolipin 2. Mucolipins constitute a family of cation channel proteins with homology to the transient receptor potential superfamily. In mammals, the mucolipin family includes 3 members, MCOLN1 (MIM 605248), MCOLN2, and MCOLN3 (MIM 607400), that exhibit a common 6-membrane-spanning topology. Homologs of mammalian mucolipins exist in Drosophila and C. elegans. Mutations in the human MCOLN1 gene cause mucolipodosis IV (MIM 262650) (Karacsonyi et al., 2007 [PubMed 17662026]).[supplied by OMIM, Sep 2009] (NCBI Entrez Gene Database, 255231)

Link: http://www.ncbi.nlm.nih.gov/gene/255231
Set type: interacting protein
Association: protein-protein associations from low-throughput or high-throughput protein-protein interaction data
Measurement: association by data aggregation

Genes (98):
- ACTA2 (actin alpha 2, smooth muscle)
- ACTG2 (actin gamma 2, smooth muscle)
- ACTN2 (actinin alpha 2)
- ACTN3 (actinin alpha 3)
- AKAP9 (A-kinase anchoring protein 9)
- CALD1 (caldesmon 1)
- CALM1 (calmodulin 1)
- CAMK2A (calcium/calmodulin dependent protein kinase II alpha)
- CAMK2B (calcium/calmodulin dependent protein kinase II beta)
- CAMK2D (calcium/calmodulin dependent protein kinase II delta)
- CAMK2G (calcium/calmodulin dependent protein kinase II gamma)
- CNGA1 (cyclic nucleotide gated channel subunit alpha 1)
- CNGB1 (cyclic nucleotide gated channel subunit beta 1)
- CPLX1 (complexin 1)
- DES (desmin)
- DLG4 (discs large MAGUK scaffold protein 4)
- DMD (dystrophin)
- GRIN1 (glutamate ionotropic receptor NMDA type subunit 1)
- GRIN2A (glutamate ionotropic receptor NMDA type subunit 2A)
- GRIN2B (glutamate ionotropic receptor NMDA type subunit 2B)
- GRIN2C (glutamate ionotropic receptor NMDA type subunit 2C)
- GRIN2D (glutamate ionotropic receptor NMDA type subunit 2D)
- ITGA1 (integrin subunit alpha 1)
- ITGB5 (integrin subunit beta 5)
- LMOD1 (leiomodin 1)
- MYBPC1 (myosin binding protein C1)
- MYBPC2 (myosin binding protein C2)
- MYBPC3 (myosin binding protein C3)
- MYH11 (myosin heavy chain 11)
- MYH3 (myosin heavy chain 3)
- MYH6 (myosin heavy chain 6)
- MYH8 (myosin heavy chain 8)
- MYL1 (myosin light chain 1)
- MYL12B (myosin light chain 12B)
- MYL2 (myosin light chain 2)
- MYL3 (myosin light chain 3)
- MYL4 (myosin light chain 4)
- MYL6 (myosin light chain 6)
- MYL6B (myosin light chain 6B)
- MYL9 (myosin light chain 9)
- NEB (nebulin)
- NEFL (neurofilament light chain)
- NFATC1 (nuclear factor of activated T cells 1)
- NFATC2 (nuclear factor of activated T cells 2)
- NFATC3 (nuclear factor of activated T cells 3)
- PLA2G4A (phospholipase A2 group IVA)
- PPFIA1 (PPFI scaffold protein A1)
- PPFIA2 (PPFI scaffold protein A2)
- PPFIA3 (PPFI scaffold protein A3)
- PPFIA4 (PPFI scaffold protein A4)
- PPP3CA (protein phosphatase 3 catalytic subunit alpha)
- PPP3CB (protein phosphatase 3 catalytic subunit beta)
- PPP3R1 (protein phosphatase 3 regulatory subunit B, alpha)
- PRKCA (protein kinase C alpha)
- PRKCB (protein kinase C beta)
- PRKCD (protein kinase C delta)
- PRKCZ (protein kinase C zeta)
- PXN (paxillin)
- PYGB (glycogen phosphorylase B)
- PYGL (glycogen phosphorylase L)
- PYGM (glycogen phosphorylase, muscle associated)
- RAB3A (RAB3A, member RAS oncogene family)
- RASGRF1 (Ras protein specific guanine nucleotide releasing factor 1)
- RASGRF2 (Ras protein specific guanine nucleotide releasing factor 2)
- RASGRP1 (RAS guanyl releasing protein 1)
- RASGRP2 (RAS guanyl releasing protein 2)
- RASGRP4 (RAS guanyl releasing protein 4)
- RHO (rhodopsin)
- RIMS1 (regulating synaptic membrane exocytosis 1)
- SLC17A7 (solute carrier family 17 member 7)
- SNAP25 (synaptosome associated protein 25)
- SORBS1 (sorbin and SH3 domain containing 1)
- SORBS3 (sorbin and SH3 domain containing 3)
- STX1A (syntaxin 1A)
- STXBP1 (syntaxin binding protein 1)
- SYT1 (synaptotagmin 1)
- SYT5 (synaptotagmin 5)
- TCAP (titin-cap)
- TLN1 (talin 1)
- TMOD1 (tropomodulin 1)
- TNNC1 (troponin C1, slow skeletal and cardiac type)
- TNNC2 (troponin C2, fast skeletal type)
- TNNI1 (troponin I1, slow skeletal type)
- TNNI2 (troponin I2, fast skeletal type)
- TNNI3 (troponin I3, cardiac type)
- TNNT1 (troponin T1, slow skeletal type)
- TNNT2 (troponin T2, cardiac type)
- TNNT3 (troponin T3, fast skeletal type)
- TPM1 (tropomyosin 1)
- TPM2 (tropomyosin 2)
- TPM3 (tropomyosin 3)
- TPM4 (tropomyosin 4)
- TSPOAP1 (TSPO associated protein 1)
- TTN (titin)
- UNC13B (unc-13 homolog B)
- VAMP2 (vesicle associated membrane protein 2)
- VCL (vinculin)
- VIM (vimentin)
